Organism: Homo sapiens
Source: Harmonizome dataset GO Biological Process Annotations
Set type: biological process
Association: gene-biological process associations from curated gene annotations
Measurement: association by literature curation

Genes (848):
IGFBP5, SIRT2, PIN1, EFEMP1, SMAD3, CBFA2T2, REG3A, PDCD10, NOS1, PMP22, APOC3, RAP1GAP2, GPR149, TGFBR3, ULK2, LINGO1, LEO1, PROS1, TP73, ASCL1, RTN4, HLX, PLXNA3, SEZ6, APOA2,
CTNNB1, COL5A1, PLAC8, LDLRAD4, NLRC3, GATA3, CARTPT, STATH, ROBO1, GPR68, HHEX, ACOD1, ADRA1D, STK11, ASPN, HCRT, SOX11, ZHX2, KLF13, PLG, CMKLR1, HNF1B, HDAC5, PTGS2, GHSR,
DLL1, SCGB1A1, RGCC, BMPR1A, TSC22D3, ERBB2, HOXA2, PRPF19, MMRN2, REST, AXL, MCC, WWC3, MEPE, GPR173, PCBP2, UTS2R, MUL1, CTLA4, GHRL, TOB1, NR2E1, HMGB1, NTN1, XCL1,
RPS19, UCN, SPART, NR5A1, THOC1, C5AR2, PRICKLE1, CD274, UCMA, IDO1, RIGI, LBP, CSK, GUCY1A1, APP, SPX, CNTF, TRIM11, IFNB1, RARB, ADRA2C, ARRB2, CD276, VAX1, AXIN2,
ANGPT4, CD83, NKX6-1, LMX1A, NPR2, HIF1A, ROBO2, OSR1, CD34, WWC1, STAT5A, IRF3, ANXA4, RHOA, APCS, TWSG1, KLK8, HES5, ITGB1BP1, IL33R, FBXW7, LILRB4, GLI3, EDN1, TLR4,
IL2, ZBTB16, IL13, TACSTD2, PLN, FOXO4, SKI, SRSF6, EZH2, PGLYRP1, ADIPOQ, BST2, GNRH1, MIXL1, HLA-G, EFNA1, TFF2, GP5, SOX15, ARRB1, NKX3-2, AREG, BCL6, TNR, PDE3B,
NOTCH1, GATA2, EPHA4, NPFF, ATP2A2, SRI, BTN2A2, STAB1, APOD, FUOM, LILRB1, FRZB, BBS2, SUFU, TP53, UBA7, HES1, LOC102725035, ISG15, SIX3, TBX18, HAND2, TBX5, HDAC4, LIN28A,
MLIP, WNT9A, ATP2B4, GDI1, F12, TSPAN8, PROC, BPI, DPYSL3, APOC1, LDB1, CNTN2, NGEF, NLRC5, CST3, YBX3, CIITA, PI16, HEY2, TIGIT, FFAR4, TP63, OVOL2, NDFIP1, HMGB3,
UBASH3B, LEP, PRKACA, LGALS1, KAT5, GLI2, TGFB1, NF1, RAI1, RBM15, TLR2, CDKL3, DAB2IP, F11, PTEN, ADGRB1, GRK2, PDE4B, BMP10, PFN2, FGF8, C1QTNF3, CXCL13, IFNL1, PPM1B,
ADCYAP1, IFNA2, RMP64, PBX1, CSNK2B, FGF13, ASB1, TRIM25, TWIST1, STK4, F2RL1, PAF1, IRF1, FGFR3, NOD2, OMG, ID2, WWC2, LMTK1, USP19, ZFPM1, PSEN1, FXN, IAPP, INPP4B,
GSK3B, MBP, CTR9, OXT, CALCA, MC1R, NOTCH3, THBS2, ABCG5, FLT3, PDGFRA, STAT3, LGR4, ANKRD26, PDGFA, THBS4, CIB1, ANXA1, TULP3, PDE4D, BCL3, STMN2, ARHGEF15, CRP, STC1,
DIXDC1, RAC1, TNFRSF1A, NGFR, VSIR, IGF1, ALOX12, UBB, REG3G, ABCG8, ADRA2A, MEF2C, COL4A2, CUL4A, PF4, APOC2, INS, TMEM176B, BMP5, VIM, ARHGDIA, PRNP, GABPA, LYN, SSC5D,
SOX8, CHAD, SOX2, RPS6KA5, UBE2L6, IL12B, NPR1, CEND1, TRAF3, ENPP1, IFIH1, IL23A, GTF2I, SRGAP2, OTUD5, PAX6, DLX1, PRG2, AVPR2, S100B, KATNA1, TBX6, ADRB1, ASMT, PROCR,
RTN4R, ARHGDIB, RPS6KA6, UCN2, ADAMTS7, COMT, RFX4, ADRB2, YWHAH, TSPO, WNK4, SOST, SNAPIN, THOC5, HOXA5, SMURF1, TNFSF4, P2RX7, UTS2, EDNRB, SLIT2, SOX9, TEK, SLIT1, KLKB1,
IHH, CX3CR1, PAX2, TGFBR2, BMPR2, PPARD, DACT3, CXCL10, STAT1, SLC11A1, PGLYRP3, IFT54, HOXA7, PIK3R1, PLK2, NKX2-2, SFMBT1, ACP5, SPOCK1, NCF1, UBC, CRHR2, ELANE, PGLYRP2, SRGAP2C,
SOX3, CDK5RAP2, CNMD, RBP4, NODAL, CDK5R1, TBK1, TRPV4, DCC, PDCD1LG2, APOA1, PAQR3, PRMT1, SOX17, SEMA4A, NPY2R, TCF7L2, CAV3, CHID1, BMP2, TAC1, RGS2, PTPRO, TGFB3, SMO,
RUFY3, PRG4, ULK1, FGF2, TGFB2, RAB11FIP3, HERC5, SIX1, SERPINE1, TLX3, ADAMTS12, LBX1, LIMS2, PIK3CG, FUZ, P2RX4, CALR, GP1BA, MAP2K5, JAK2, RARA, ETV4, SERPINE2, RPS27A, ARRDC3,
ADGRB3, CDK6, NLRP12, DLX2, VSIG4, N4BP2L2, ZBTB46, ATG5, STAT5B, CDC73, NCKAP1L, MEFV, CITED1, ZNF675, TNFRSF21, ADGRG1, SLC6A4, THY1, GLRX3, RAB11FIP5, ADRB3, RNF135, DKK1, SMAD7, MAFB,
FKBP4, STC2, HMGCR, MT3, ADGRB2, NFKBIA, MYOCD, MEIS2, OGA, CYLD, OXTR, PCSK9, CHRD, ITGB1, TRIM27, TGFBR1, ADRA1A, ECM1, HPN, ATP1A2, IRAG1, SDHAF2, CHSY1, EVL, CD24,
MYLIP, LRP4, ISL1, FBXO7, IKBKE, TBX2, DTX1, WDR77, MYC, FOXJ1, KRIT1, SELENOS, HSF1, DLL3, SRF, EIF2AK3, GJA5, WNT5A, ZC3H8, ATF5, TIE1, APOE, VTN, ANXA5, KLF4,
RIOX1, CSN2, IL36RN, NRARP, ANGPT1, LAG3, PTPN2, PBLD, EPX, HMOX1, LTF, HOXB8, GBA1, ID3, NKX6-2, BCOR, ARHGAP4, OSTN, ADAMTS18, KCTD11, BRCA2, SVBP, BCL2, CCL3, VASN,
BMERB1, PRDX4, TNNT1, GATA6, CDK5, PYCARD, CCL2, IL10, SERPING1, CRH, EPHB2, IL6, PELI3, HOOK3, APC, DICER1, SFRP1, MAG, ITCH, FOXA2, ROCK1, TUSC2, PTK2B, C1QC, DUSP10,
LUC7L, INHBB, GDF2, NKX3-1, NOCT, ARHGEF2, NOG, NR2F2, NFKBIL1, DGUOK, SRGN, GPR55, GDF3, PRKACB, RNF125, CIDEA, UBA52, GFAP, HRG, NBR1, DRD3, AVPR1A, LGMN, PTPN11, OTUD7B,
TWIST2, ARHGEF1, ASPM, PGLYRP4, IFNG, FZD7, PTK2, POMC, WNT4, CYP4F12, NDRG2, PPARG, SHH, FOXC1, WNT11, LPAR1, SORL1, APBB1, TMPRSS6, INHA, PHF14, GFI1, IL23R, NEUROD2, SEMA3A,
CACTIN, ANGPT2, SERPINB2, JAG1, PDE5A, PTCH1, KANK1, LMO2, CTNNA1, WNT3A, BDNF, FKBP1B, F2, ZC3H12A, KIAA0319, SPARC, PPP2CA, RPS6KA4, GLRA1, GPR161, GORASP1, SNAI1, SYNGAP1, ZFP36, NKX2-1,
ANXA2, CD74, ZNF536, TNFRSF11B, USP2, RNF10, FSTL3, TLX2, HDAC7, MAD2L2, PML, KNG1, SPINK5, NR2F1, AGTR2, ATP1A1, CD2AP, AHSG, OLIG2, HOXA9, SPTBN4, NRAS, IL12A, ORM1, JAK3,
ZFPM2, CDH3, KLK3, TAX1BP1, GRHL2, OLFM1, KLF2, TIMP1, TACR2, FZD3, PTHLH, PHOX2B, ATXN2, TOB2, ADA, HDAC2, MTMR2, HS3ST5, MAVS, BMP4, PHB2, PTPRG, CD86, TNFAIP3, SOD1,
SIX4, RARG, ITM2C, FGF23, SEMA5A, RELB, INPP5J, SEMA4F, ATG12, INHBA, MEIS1, WT1, LIMD1, MED1, CCR1, NTRK3, BMP7, GSTP1, CTDSP1, ADORA1, NPPB, VASH1, KRT1, GAS6, RC3H1,
IL33, DRD2, LRP6, IL1B, ASCL2, SOCS5, GJA1, AGT, RNF6, DAB1, FASLG, IL17F, GAL, NLRP3, NLRX1, IL4R, NPPC, SEMA3F, MARVELD3, DYNLT1, GSK3A, CRHBP, ADM, LRRC32, BANK1,
MEN1, GPR37L1, HMG20A, LEF1, DHX58, PRKCD, IL4, TNMD, LRRC17, WEE2, ACVR1C, NFE2, F2R, NFKBID, TRPV3, C1QTNF1, SEMA4D, SULF1, APOH, CRY1, CCR2, PTGER4, OFD1, SKIC8, AVP,
RNF128, SFRP5, AMOT, TPH1, FOXC2, IRX3, FLCN, CIT, TNF, SFTPD, THBD, DLL4, OPTC, ID1, GREM1, ADORA2B, CYP4F2, PCM1, MIB1, NR1H3, COL3A1, XDH, PLAU, PLAT, ACVRL1,
PTPN23, SEMA3E, C1QBP, IL20RB, DDIT3, PDGFB, PRKG1, PTPRR, ROCK2, SNAI2, WNT3, PTPRM, SPP1, MYCN, FURIN, PLAUR, EAF2, FOXP3, LRPAP1, UBE2D3, RAPGEF2, NFKB1, CDKN1B, SERPINF1, NPVF,
RAB11FIP1, IRAK3, CPB2, NFIB, REL, SIGIRR, IFT122, PAFAH1B1, FIG4, MSTN, TTC3, ID4, MESP1, LRP5, FOXP4, CD38, TNFRSF9, TRIB2, STRAP, SFRP2, TLR9, PAX8, COL5A2, FGF3, MSX2,
SP100, GATA1, WNT7A, CNTN4, DRAXIN, TLR3, COL4A3, FOXA1, NRP1, RBPJ, TNFRSF4, SAV1, ADCY6, GFRA4, TMEM176A, STK3, SERPINF2, ISL2, LTBP3, TIA1, RABGEF1, THBS1, NOS3

Set: negative regulation of multicellular organismal process
Any process that stops, prevents, or reduces the frequency, rate or extent of an organismal process, the processes pertinent to the function of an organism above the cellular level; includes the integrated processes of tissues and organs. (Gene Ontology, GO_0051241)
Link: http://amigo.geneontology.org/amigo/term/GO:0051241
